Compound: PD243320
Species: Homo sapiens
Database: Probes & Drugs

Targets (5):
- PIK3CA (phosphatidylinositol-4,5-bisphosphate 3-kinase catalytic subunit alpha): biochemical pActivity 5.52
- PIK3CB (phosphatidylinositol-4,5-bisphosphate 3-kinase catalytic subunit beta): biochemical pActivity 4.0
- PIK3CD (phosphatidylinositol-4,5-bisphosphate 3-kinase catalytic subunit delta): biochemical pActivity 6.09
- PIK3CG (phosphatidylinositol-4,5-bisphosphate 3-kinase catalytic subunit gamma): biochemical pActivity 6.01
- PRKDC (protein kinase, DNA-activated, catalytic subunit): biochemical pActivity 6.82
